Phenotype: increased circulating sodium level
Species: Mus musculus
Database: Mouse Genome Informatics, Mammalian Phenotype annotations of single-gene genotypes
Description: greater than the normal concentration in the blood of this metallic element, the most plentiful extracellular ion in the body and the principal determinant of extracellular fluid volume
Identifier: MP:0005633
Synonyms: hypernatraemia; hypernatremia
Parent terms: is a abnormal circulating sodium level; is a increased circulating mineral level

Genes whose perturbation gives this phenotype (162):
- Dlg4: Dlg4<tm1e(EUCOMM)Wtsi>/Dlg4<tm1e(EUCOMM)Wtsi>
- Nfat5: Nfat5<tm1b(KOMP)Wtsi>/Nfat5<+>
- Pcsk4: Pcsk4<tm1b(KOMP)Wtsi>/Pcsk4<tm1b(KOMP)Wtsi>
- Rnf10: Rnf10<tm1b(KOMP)Wtsi>/Rnf10<tm1b(KOMP)Wtsi>
- Atrip: Atrip<tm1b(KOMP)Wtsi>/Atrip<+>
- Dpy30: Dpy30<tm1a(KOMP)Wtsi>/Dpy30<+>
- Prdm8: Prdm8<em1(IMPC)Wtsi>/Prdm8<em1(IMPC)Wtsi>
- Cbx6: Cbx6<tm1a(EUCOMM)Wtsi>/Cbx6<tm1a(EUCOMM)Wtsi>
- Prep: Prep<tm1b(KOMP)Wtsi>/Prep<+>
- Chek2: Chek2<tm1b(EUCOMM)Hmgu>/Chek2<tm1b(EUCOMM)Hmgu>
- 4921509C19Rik: 4921509C19Rik<tm1.1(KOMP)Vlcg>/4921509C19Rik<tm1.1(KOMP)Vlcg>
- Cldn19: Cldn19<tm1.1(KOMP)Vlcg>/Cldn19<tm1.1(KOMP)Vlcg>
- A1cf: A1cf<tm1b(EUCOMM)Hmgu>/A1cf<tm1b(EUCOMM)Hmgu>
- Slc8a3: Slc8a3<tm1.1(KOMP)Vlcg>/Slc8a3<tm1.1(KOMP)Vlcg>
- Myo7b: Myo7b<tm1b(EUCOMM)Hmgu>/Myo7b<tm1b(EUCOMM)Hmgu>
- Timm22: Timm22<tm1b(KOMP)Wtsi>/Timm22<+>
- Slc6a3: Slc6a3<tm1b(KOMP)Wtsi>/Slc6a3<+>
- Gena383: Gena383/Gena383<+> PMID:12420138
- Dipk1a: Dipk1a<tm1a(EUCOMM)Wtsi>/Dipk1a<tm1a(EUCOMM)Wtsi>
- Zbtb4: Zbtb4<tm1.1(KOMP)Vlcg>/Zbtb4<tm1.1(KOMP)Vlcg>
- Chn1: Chn1<tm1.1(KOMP)Vlcg>/Chn1<tm1.1(KOMP)Vlcg>; Chn1<em1(IMPC)J>/Chn1<+>
- Sdha: Sdha<tm2b(KOMP)Wtsi>/Sdha<+>
- Dnajb12: Dnajb12<tm1.1(KOMP)Vlcg>/Dnajb12<+>
- Usp15: Usp15<tm1b(EUCOMM)Wtsi>/Usp15<tm1b(EUCOMM)Wtsi>
- Itga8: Itga8<tm1b(KOMP)Wtsi>/Itga8<+>
- Fbxo7: Fbxo7<tm1a(EUCOMM)Wtsi>/Fbxo7<tm1a(EUCOMM)Wtsi>
- Ajap1: Ajap1<tm1b(EUCOMM)Hmgu>/Ajap1<tm1b(EUCOMM)Hmgu>
- Rab20: Rab20<tm1b(EUCOMM)Hmgu>/Rab20<tm1b(EUCOMM)Hmgu>
- Jam2: Jam2<tm1.1(KOMP)Mbp>/Jam2<tm1.1(KOMP)Mbp>
- Cdca5: Cdca5<tm1.1(KOMP)Vlcg>/Cdca5<+>
- Dnaja1: Dnaja1<tm1.1(KOMP)Vlcg>/Dnaja1<+>
- Moxd1: Moxd1<tm2b(KOMP)Wtsi>/Moxd1<tm2b(KOMP)Wtsi>
- Ncald: Ncald<tm1.1(KOMP)Vlcg>/Ncald<tm1.1(KOMP)Vlcg>
- Dhx30: Dhx30<tm1.1(KOMP)Vlcg>/Dhx30<+>
- Slc5a2: Slc5a2<tm1Lex>/Slc5a2<tm1Lex> PMID:23149623
- Scel (sciellin): Scel<em1(IMPC)Ccpcz>/Scel<em1(IMPC)Ccpcz>
- Ermp1: Ermp1<tm1.1(KOMP)Vlcg>/Ermp1<tm1.1(KOMP)Vlcg>
- Ush1c: Ush1c<tm1a(KOMP)Wtsi>/Ush1c<tm1a(KOMP)Wtsi>
- Dnaaf2 (dynein, axonemal assembly factor 2): Dnaaf2<tm1.1(KOMP)Vlcg>/Dnaaf2<+>
- Cyp2c23 (cytochrome P450, family 2, subfamily c, polypeptide 23): Cyp2c23<Gt(OST85045)Lex>/Cyp2c23<Gt(OST85045)Lex> PMID:22184322
- Fam161a: Fam161a<tm1b(KOMP)Wtsi>/Fam161a<tm1b(KOMP)Wtsi>
- Irf8: Irf8<tm1b(KOMP)Wtsi>/Irf8<tm1b(KOMP)Wtsi>
- Wnk1: Wnk1<tm2Cihu>/Wnk1<tm2Cihu> PMID:21131289
- Fam53b: Fam53b<tm1b(EUCOMM)Hmgu>/Fam53b<tm1b(EUCOMM)Hmgu>
- Myo7a: Myo7a<tm1a(EUCOMM)Wtsi>/Myo7a<tm1a(EUCOMM)Wtsi>
- Mdk: Mdk<tm1.1(KOMP)Mbp>/Mdk<+>
- Pigh: Pigh<tm1.1(KOMP)Vlcg>/Pigh<+>
- Coq6: Coq6<tm1b(EUCOMM)Hmgu>/Coq6<+>
- Ccdc18: Ccdc18<tm1a(EUCOMM)Wtsi>/Ccdc18<tm1a(EUCOMM)Wtsi>
- Cyb5d1 (cytochrome b5 domain containing 1): Cyb5d1<tm1.1(KOMP)Vlcg>/Cyb5d1<tm1.1(KOMP)Vlcg>
- Nacad: Nacad<tm1(KOMP)Wtsi>/Nacad<tm1(KOMP)Wtsi>
- Ulk3: Ulk3<em2(IMPC)Tcp>/Ulk3<em2(IMPC)Tcp>
- Sptssa: Sptssa<tm1b(KOMP)Wtsi>/Sptssa<+>
- Avpr2: Avpr2<tm1Jwe>/Y PMID:11104789
- Exoc4: Exoc4<em1(IMPC)J>/Exoc4<+>
- Fam186b: Fam186b<tm1b(KOMP)Mbp>/Fam186b<tm1b(KOMP)Mbp>
- Pla2g4f (phospholipase A2, group IVF): Pla2g4f<tm1a(EUCOMM)Hmgu>/Pla2g4f<tm1a(EUCOMM)Hmgu>
- Camkmt: Camkmt<tm1b(EUCOMM)Wtsi>/Camkmt<tm1b(EUCOMM)Wtsi>
- Bbs7: Bbs7<tm1b(EUCOMM)Wtsi>/Bbs7<+>
- Gmnc: Gmnc<tm1b(KOMP)Wtsi>/Gmnc<+>
- Gys2: Gys2<tm1a(KOMP)Wtsi>/Gys2<tm1a(KOMP)Wtsi>
- Myl12b: Myl12b<tm1a(EUCOMM)Wtsi>/Myl12b<tm1a(EUCOMM)Wtsi>
- Entpd1: Entpd1<tm1b(EUCOMM)Wtsi>/Entpd1<+>
- Syn3: Syn3<tm1.1(KOMP)Vlcg>/Syn3<tm1.1(KOMP)Vlcg>
- Gjd4: Gjd4<tm1.1(KOMP)Vlcg>/Gjd4<tm1.1(KOMP)Vlcg>
- Cldn13: Cldn13<tm1.1(KOMP)Vlcg>/Cldn13<tm1.1(KOMP)Vlcg>
- Ifnl3: Ifnl3<tm1.1(KOMP)Vlcg>/Ifnl3<tm1.1(KOMP)Vlcg>
- Cdh23: Cdh23<tm2b(EUCOMM)Wtsi>/Cdh23<tm2b(EUCOMM)Wtsi>
- Elof1 (ELF1 homolog, elongation factor 1): Elof1<tm1.1(KOMP)Vlcg>/Elof1<+>
- Trappc9: Trappc9<tm1a(EUCOMM)Wtsi>/Trappc9<tm1a(EUCOMM)Wtsi>
- C9: C9<tm1.1(KOMP)Vlcg>/C9<tm1.1(KOMP)Vlcg>
- Guca2b: Guca2b<tm1Lorz>/Guca2b<tm1Lorz> PMID:14561709
- Masp1: Masp1<tm1.1(KOMP)Vlcg>/Masp1<tm1.1(KOMP)Vlcg>
- Ghr (growth hormone receptor): Ghr<tm1b(KOMP)Wtsi>/Ghr<+>
- Baz2a: Baz2a<em1(IMPC)Tcp>/Baz2a<em1(IMPC)Tcp>
- Kcnj1: Kcnj1<tm1Ges>/Kcnj1<tm1Ges> PMID:12122007
- Ppp1r26: Ppp1r26<tm1.1(KOMP)Vlcg>/Ppp1r26<tm1.1(KOMP)Vlcg>
- Wdr62: Wdr62<em1(IMPC)Tcp>/Wdr62<em1(IMPC)Tcp>
- Espnl: Espnl<tm1b(KOMP)Wtsi>/Espnl<tm1b(KOMP)Wtsi>
- Cfap36: Cfap36<tm1a(EUCOMM)Wtsi>/Cfap36<tm1a(EUCOMM)Wtsi>
- Il24: Il24<tm1.1(KOMP)Vlcg>/Il24<tm1.1(KOMP)Vlcg>
- Ca7: Car7<tm1b(KOMP)Wtsi>/Car7<+>
- Sik3 (SIK family kinase 3): Sik3<tm1a(EUCOMM)Hmgu>/Sik3<tm1a(EUCOMM)Hmgu>
- Cdh4: Cdh4<tm1b(EUCOMM)Wtsi>/Cdh4<tm1b(EUCOMM)Wtsi>
- Ap4e1: Ap4e1<em1(IMPC)J>/Ap4e1<+>
- Rab5a: Rab5a<tm1b(KOMP)Wtsi>/Rab5a<tm1b(KOMP)Wtsi>
- Ndfip2: Ndfip2<tm1b(EUCOMM)Hmgu>/Ndfip2<tm1b(EUCOMM)Hmgu>
- Herc1: Herc1<em3(IMPC)Wtsi>/Herc1<em3(IMPC)Wtsi>
- Gar1: Gar1<tm1a(EUCOMM)Wtsi>/Gar1<+>
- Tbc1d4: Tbc1d4<tm1b(EUCOMM)Hmgu>/Tbc1d4<tm1b(EUCOMM)Hmgu>
- Ccdc57: Ccdc57<tm1a(EUCOMM)Wtsi>/Ccdc57<+>
- Kif1b: Kif1b<tm1b(KOMP)Wtsi>/Kif1b<+>
- Ydjc: Ydjc<tm1.1(KOMP)Vlcg>/Ydjc<tm1.1(KOMP)Vlcg>
- Cast: Cast<tm1.1(KOMP)Vlcg>/Cast<tm1.1(KOMP)Vlcg>
- Lsm1: Lsm1<tm1b(EUCOMM)Hmgu>/Lsm1<+>
- Syce1l: Syce1l<tm1.1(KOMP)Vlcg>/Syce1l<tm1.1(KOMP)Vlcg>
- Rab40c: Rab40c<tm1b(KOMP)Wtsi>/Rab40c<+>
- Dntt: Dntt<tm2b(KOMP)Wtsi>/Dntt<tm2b(KOMP)Wtsi>
- Slc24a5 (solute carrier family 24, member 5): Slc24a5<tm1b(KOMP)Mbp>/Slc24a5<tm1b(KOMP)Mbp>
- Fam185a: Fam185a<em1(IMPC)Ccpcz>/Fam185a<em1(IMPC)Ccpcz>
- Nmrk2: Nmrk2<tm1.1(KOMP)Vlcg>/Nmrk2<tm1.1(KOMP)Vlcg>
- Krt77: Krt77<em1(IMPC)J>/Krt77<em1(IMPC)J>
- Gimap6: Gimap6<tm1b(KOMP)Wtsi>/Gimap6<tm1b(KOMP)Wtsi>
- Tmprss15: Tmprss15<tm1a(KOMP)Wtsi>/Tmprss15<tm1a(KOMP)Wtsi>
- Nedd4l: Nedd4l<tm1.2Blyg>/Nedd4l<tm1.2Blyg> PMID:18524855
- Zfp341: Zfp341<tm1a(KOMP)Wtsi>/Zfp341<tm1a(KOMP)Wtsi>
- Ing4: Ing4<em1(IMPC)Tcp>/Ing4<em1(IMPC)Tcp>
- Hsf2: Hsf2<tm1b(KOMP)Wtsi>/Hsf2<tm1b(KOMP)Wtsi>
- Anxa6: Anxa6<tm1(NCOM)Cmhd>/Anxa6<tm1(NCOM)Cmhd>
- Snapin: Snapin<tm1.1(KOMP)Vlcg>/Snapin<+>
- Tenm4: Tenm4<em1(IMPC)Tcp>/Tenm4<em1(IMPC)Tcp>
- Cltrn: Cltrn<tm1Thu>/Y PMID:16985211
- Cybc1: Cybc1<tm1a(KOMP)Wtsi>/Cybc1<tm1a(KOMP)Wtsi>
- Camsap3: Camsap3<tm1a(EUCOMM)Wtsi>/Camsap3<tm1a(EUCOMM)Wtsi>
- Mlx: Mlx<tm1.1(KOMP)Vlcg>/Mlx<tm1.1(KOMP)Vlcg>
- Pnmt: Pnmt<tm1.1(KOMP)Vlcg>/Pnmt<tm1.1(KOMP)Vlcg>
- Slc29a3: Slc29a3<em1(IMPC)Wtsi>/Slc29a3<em1(IMPC)Wtsi>
- Tmem151b: Tmem151b<tm1b(KOMP)Wtsi>/Tmem151b<tm1b(KOMP)Wtsi>
- Slc12a1: Slc12a1<tm1Tkh>/Slc12a1<tm1Tkh> PMID:10779555
- Resp18: Resp18<tm1.1(KOMP)Vlcg>/Resp18<tm1.1(KOMP)Vlcg>
- Cyb5d2: Cyb5d2<tm1.1(KOMP)Wtsi>/Cyb5d2<tm1.1(KOMP)Wtsi>
- H1f10: H1f10<tm1.1(KOMP)Vlcg>/H1f10<+>
- Brms1: Brms1<tm1.1(KOMP)Vlcg>/Brms1<+>
- Gad2: Gad2<tm1b(EUCOMM)Wtsi>/Gad2<tm1b(EUCOMM)Wtsi>
- Slco1b2: Slco1b2<tm1Cdk>/Slco1b2<tm1Cdk> PMID:18296417
- Carf: Carf<tm1.1(KOMP)Vlcg>/Carf<tm1.1(KOMP)Vlcg>
- Nfatc4: Nfatc4<tm1.1(KOMP)Vlcg>/Nfatc4<tm1.1(KOMP)Vlcg>
- Vsig4: Vsig4<tm1b(EUCOMM)Hmgu>/Vsig4<tm1b(EUCOMM)Hmgu>
- Sorbs2: Sorbs2<tm1.1(KOMP)Mbp>/Sorbs2<tm1.1(KOMP)Mbp>
- Mrps25: Mrps25<tm1.1(KOMP)Vlcg>/Mrps25<+>
- Rxfp2: Rxfp2<tm1b(EUCOMM)Wtsi>/Rxfp2<tm1b(EUCOMM)Wtsi>
- Htr1f: Htr1f<tm1.1(KOMP)Vlcg>/Htr1f<tm1.1(KOMP)Vlcg>
- Tex101: Tex101<tm1b(KOMP)Wtsi>/Tex101<tm1b(KOMP)Wtsi>
- Rps6kl1: Rps6kl1<tm1.1(KOMP)Vlcg>/Rps6kl1<tm1.1(KOMP)Vlcg>
- Bbs10 (Bardet-Biedl syndrome 10): Bbs10<tm1.1(KOMP)Vlcg>/Bbs10<+>
- Ube2m (ubiquitin-conjugating enzyme E2M): Ube2m<tm1.1(KOMP)Wtsi>/Ube2m<+>
- Hspa4l: Hspa4l<tm1Imad>/Hspa4l<tm1Imad> PMID:16923965
- Zbtb32: Zbtb32<tm1b(KOMP)Mbp>/Zbtb32<tm1b(KOMP)Mbp>
- Dcx: Dcx<tm1a(EUCOMM)Wtsi>/Y
- Cers5: Cers5<tm2b(KOMP)Mbp>/Cers5<tm2b(KOMP)Mbp>
- Bbs4: Bbs4<Gt1Nk>/Bbs4<Gt1Nk> PMID:16794820
- Ceacam16: Ceacam16<tm1.1(KOMP)Wtsi>/Ceacam16<tm1.1(KOMP)Wtsi>
- Cep295nl: Cep295nl<tm1.1(KOMP)Vlcg>/Cep295nl<tm1.1(KOMP)Vlcg>
- Rnf25: Rnf25<tm1.1(KOMP)Vlcg>/Rnf25<tm1.1(KOMP)Vlcg>
- Sox18: Sox18<tm1.1(KOMP)Vlcg>/Sox18<tm1.1(KOMP)Vlcg>
- Kcne1: Kcne1<tm1Sfh>/Kcne1<tm1Sfh> PMID:11438691
- Macir: Macir<tm1.1(KOMP)Vlcg>/Macir<+>
- Actr8: Actr8<tm1.1(KOMP)Vlcg>/Actr8<+>
- Htr7: Htr7<tm1b(KOMP)Wtsi>/Htr7<tm1b(KOMP)Wtsi>
- Dusp4: Dusp4<tm1a(EUCOMM)Wtsi>/Dusp4<tm1a(EUCOMM)Wtsi>
- Duoxa2: Duoxa2<tm1b(KOMP)Wtsi>/Duoxa2<tm1b(KOMP)Wtsi>
- Sesn3 (sestrin 3): Sesn3<tm1a(EUCOMM)Wtsi>/Sesn3<tm1a(EUCOMM)Wtsi>
- Smoc2: Smoc2<tm1.1(KOMP)Vlcg>/Smoc2<tm1.1(KOMP)Vlcg>
- Cd84: Cd84<tm1b(KOMP)Mbp>/Cd84<tm1b(KOMP)Mbp>
- Cacna2d3 (calcium channel, voltage-dependent, alpha2/delta subunit 3): Cacna2d3<tm1b(KOMP)Wtsi>/Cacna2d3<+>
- Slc1a1: Slc1a1<tm1b(KOMP)Wtsi>/Slc1a1<tm1b(KOMP)Wtsi>
- Mybbp1a: Mybbp1a<tm1b(EUCOMM)Hmgu>/Mybbp1a<+>
- Fdxacb1: Fdxacb1<tm1.1(KOMP)Vlcg>/Fdxacb1<tm1.1(KOMP)Vlcg>
- Trarg1: Trarg1<em2(IMPC)Tcp>/Trarg1<em2(IMPC)Tcp>
- Bach1: Bach1<tm1.1(KOMP)Vlcg>/Bach1<+>
- Ndufs1: Ndufs1<tm1b(EUCOMM)Hmgu>/Ndufs1<+>
- Dnajc14: Dnajc14<tm1.1(KOMP)Vlcg>/Dnajc14<tm1.1(KOMP)Vlcg>
